Organism: Homo sapiens
Source: MSigDB 2026.2.Hs, GO biological process

Members (30):
- FOXP3 (forkhead box P3)
- BTLA (B and T lymphocyte associated)
- IL4I1 (interleukin 4 induced 1)
- AHR (aryl hydrocarbon receptor)
- LILRB4 (leukocyte immunoglobulin like receptor B4)
- SMAD7 (SMAD family member 7)
- FCGR2B (Fc gamma receptor IIb)
- HLA-G (major histocompatibility complex, class I, G)
- SLAMF1 (signaling lymphocytic activation molecule family member 1)
- TNFRSF14 (TNF receptor superfamily member 14)
- LILRB1 (leukocyte immunoglobulin like receptor B1)
- PDCD1 (programmed cell death 1)
- KLRD1 (killer cell lectin like receptor D1)
- CEACAM1 (CEA cell adhesion molecule 1)
- ARG1 (arginase 1)
- IFNA2 (interferon alpha 2)
- USP5 (ubiquitin specific peptidase 5)
- XCL1 (X-C motif chemokine ligand 1)
- IFNB1 (interferon beta 1)
- TBX21 (T-box transcription factor 21)
- KLRC1 (killer cell lectin like receptor C1)
- CD80 (CD80 molecule)
- MAPK3 (mitogen-activated protein kinase 3)
- UFL1 (UFM1 specific ligase 1)
- NCKAP1L (NCK associated protein 1 like)
- LAG3 (lymphocyte activating 3)
- PTPRC (protein tyrosine phosphatase receptor type C)
- CD274 (CD274 molecule)
- HLA-F (major histocompatibility complex, class I, F)
- HFE (homeostatic iron regulator)

Gene set: GOBP_NEGATIVE_REGULATION_OF_T_CELL_MEDIATED_IMMUNITY
negative regulation of T cell mediated immunity
Exact source: GO:0002710
